# epidermal growth factor receptor activity

Organism: Gallus gallus
Source: Gene Ontology annotations
Aspect: molecular function
Evidence codes: IEA electronic annotation

Combining with an epidermal growth factor receptor ligand and transmitting the signal across the plasma membrane to initiate a change in cell activity.

Genes annotated directly (3):
- EFEMP1 (EGF containing fibulin like extracellular matrix protein 1): enables, IEA
- EGFR (epidermal growth factor receptor): enables, IEA
- ERBB4 (erb-b2 receptor tyrosine kinase 4): enables, IEA

Identifier: GO:0005006
Synonyms: EGF receptor activity; EGFR; epidermal growth factor-activated receptor activity; TGF-alpha receptor activity; transforming growth factor-alpha receptor activity
Parent terms: is a transmembrane receptor protein tyrosine kinase activity
